GO term: hyaluranon cable
Species: Gallus gallus
Database: Gene Ontology annotations
Description: A cable structure, surrounding some cell types (e.g. proximal or bronchial tubular epithelial cells), and composed of hyaluranon (HA), a ubiquitous connective tissue glycosaminoglycan.
Identifier: GO:0036117
Synonyms: HA cable
Parent terms: is a cellular anatomical structure; part of extracellular region
Aspect: cellular component
Evidence codes: IEA electronic annotation

Genes annotated directly (2):
- HYAL1 (hyaluronoglucosaminidase 1): located in, IEA
- HAS3 (hyaluronan synthase 3): located in, IEA
